Histone deacetylase 6 (HDAC6)
Therapeutic Target Database, clinical trial target

Gene: HDAC6
Synonyms: KIAA0901; JM21; HD6
Class: Carbon-nitrogen hydrolase
EC number: EC 3.5.1.98
Function: Gives a tag for epigenetic repression and plays an important role in transcriptional regulation, cell cycle progression and developmental events. Histone deacetylases act via the formation of large multiprotein complexes. Plays a central role in microtubule-dependent cell motility via deacetylation of tubulin. Involved in the MTA1-mediated epigenetic regulation of ESR1 expression in breast cancer. Responsible for the deacetylation of lysine residues on the N-terminal part of the core histones (H2A, H2B, H3 and H4).

Drugs by highest clinical status
Phase 1: Citarinostat (inhibitor); KA2507 (inhibitor)
Patented: Sulfonamide derivative 16 (inhibitor); PMID29671355-Compound-15 (inhibitor); PMID29671355-Compound-14 (inhibitor); PMID29671355-Compound-16 (inhibitor); PMID28092474-Compound-33d (inhibitor); PMID28092474-Compound-32u (inhibitor); PMID28092474-Compound-33a (inhibitor); PMID28092474-Compound-32a (inhibitor); PMID28092474-Compound-32j (inhibitor); PMID28092474-Compound-32z (inhibitor); PMID28092474-Compound-32g (inhibitor); PMID28092474-Compound-34c (inhibitor); PMID28092474-Compound-32x (inhibitor); PMID28092474-Compound-33b (inhibitor); PMID28092474-Compound-32b (inhibitor); PMID28092474-Compound-32o (inhibitor); PMID28092474-Compound-33g (inhibitor); PMID28092474-Compound-33j (inhibitor); PMID28092474-Compound-33p (inhibitor); PMID28092474-Compound-33m (inhibitor); PMID28092474-Compound-32v (inhibitor); PMID29671355-Compound-24 (inhibitor); PMID28092474-Compound-34b (inhibitor); PMID28092474-Compound-33e (inhibitor); PMID28092474-Compound-32t (inhibitor); PMID28092474-Compound-32c (inhibitor); PMID28092474-Compound-33i (inhibitor); PMID28092474-Compound-32r (inhibitor); PMID28092474-Compound-32h (inhibitor); PMID29671355-Compound-65a (inhibitor); PMID28092474-Compound-32y (inhibitor); PMID28092474-Compound-33h (inhibitor); PMID29671355-Compound-38a (inhibitor); PMID28092474-Compound-33f (inhibitor); Diaryl amine derivative 3 (inhibitor); PMID28092474-Compound-33c (inhibitor); PMID29671355-Compound-39 (inhibitor); PMID29671355-Compound-19 (inhibitor); PMID28092474-Compound-32e (inhibitor); PMID28092474-Compound-32m (inhibitor); PMID28092474-Compound-32p (inhibitor); PMID28092474-Compound-32d (inhibitor); PMID29671355-Compound-74 (inhibitor); PMID28092474-Compound-32n (inhibitor); PMID28092474-Compound-33k (inhibitor); PMID28092474-Compound-32k (inhibitor); PMID28092474-Compound-34a (inhibitor); PMID29671355-Compound-22 (inhibitor); PMID29671355-Compound-26 (inhibitor); PMID28092474-Compound-33o (inhibitor); PMID28092474-Compound-32f (inhibitor); Diaryl amine derivative 2 (inhibitor); PMID28092474-Compound-33l (inhibitor); PMID28092474-Compound-32i (inhibitor); PMID28092474-Compound-32q (inhibitor); PMID29671355-Compound-18 (inhibitor); PMID29671355-Compound-27 (inhibitor); PMID28092474-Compound-32l (inhibitor); Diaryl amine derivative 4 (inhibitor); PMID28092474-Compound-32s (inhibitor)
Patented: PMID29671355-Compound-38b (inhibitor); PMID29671355-Compound-28 (inhibitor); PMID29671355-Compound-73 (inhibitor); PMID29671355-Compound-13 (inhibitor); PMID29671355-Compound-11 (inhibitor); PMID29671355-Compound-9 (inhibitor); PMID29671355-Compound-8 (inhibitor); PMID29671355-Compound-61 (inhibitor); PMID29671355-Compound-23 (inhibitor); PMID29671355-Compound-44 (inhibitor); PMID29671355-Compound-56 (inhibitor); PMID29671355-Compound-67 (inhibitor); PMID29671355-Compound-31 (inhibitor); PMID29671355-Compound-21 (inhibitor); PMID29671355-Compound-62 (inhibitor); PMID29671355-Compound-43 (inhibitor); PMID29671355-Compound-25 (inhibitor)
Investigative: IKH-25 (inhibitor); (S)-2-Amino-N-cyclopentyl-7-mercaptoheptanamide (inhibitor); Tubacin (inhibitor); ST-2741 (inhibitor); N-(quinolin-8-yl)-6-(sulfamoylamino)hexanamide (inhibitor); PMID19111466C7d (inhibitor); UCL-67022 (inhibitor); PMID20947351C16 (inhibitor); N-(quinolin-6-yl)-6-(sulfamoylamino)hexanamide (inhibitor); NQN-1 (inhibitor); N-phenyl-6-(sulfamoylamino)hexanamide (inhibitor); N-(biphenyl-3-yl)-6-(sulfamoylamino)hexanamide (inhibitor); N-[5-(Formyl-hydroxy-amino)-pentyl]-benzamide (inhibitor); N-(quinolin-3-yl)-6-(sulfamoylamino)hexanamide (inhibitor); 6-(9H-carbazol-9-yl)-N-hydroxyhexanamide (inhibitor); N1-(biphenyl-3-yl)-N8-hydroxyoctanediamide (inhibitor); NILTUBACIN (inhibitor); nexturastat A (inhibitor); N1-hydroxy-N8-(4-phenylthiazol-2-yl)octanediamide (inhibitor); droxinostat (inhibitor); Cyclo(-L-Am7(S2Py)-L-A1in-L-Ala-D-Pro-) (inhibitor); 7-mercapto-N-(4-phenylthiazol-2-yl)heptanamide (inhibitor); Cyclo(-L-Am7(S2Py)-D-A1in-L-Ala-D-Pro-) (inhibitor); Cyclo(-L-Am7(S2Py)-A2in-L-Ala-D-Pro-) (inhibitor); Cyclo(-L-Am7(S2Py)-Aib-L-Ph5-D-Pro-) (inhibitor); Cyclo(-L-Am7(S2Py)-D-2MePhe-L-Ala-D-Pro-) (inhibitor); N1-(biphenyl-4-yl)-N8-hydroxyoctanediamide (inhibitor); santacruzamate A (inhibitor); Cyclo(-L-Am7(S2Py)-Aib-L-Ser(Bzl)-D-Pro-) (inhibitor); Cyclo(-L-Am7(S2Py)-Aib-L-Phg-D-Pro-) (inhibitor); Cyclo(-L-Am7(S2Py)-Aib-L-Ala-D-Tic-) (inhibitor); Cyclo(-L-Am7(S2Py)-Aib-L-Ala-D-Pro-) (inhibitor); Cyclo(-L-Am7(S2Py)-Aib-L-Ser-D-Pro-) (inhibitor); Cyclo(-L-Am7(S2Py)-Aib-L-Ph4-D-Pro-) (inhibitor); Cyclo(-L-Am7(S2Py)-L-2MePhe-L-Ala-D-Pro-) (inhibitor); Cyclo(-L-Am7(S2Py)-Aib-L-Phe-D-Pro-) (inhibitor); 4-Phenylbutyrohydroxamic acid (inhibitor); 8-Oxo-8-phenyl-octanoic acid hydroxyamide (inhibitor); ST-3050 (inhibitor); Octanedioic acid bis-hydroxyamide (inhibitor); ST-2986 (inhibitor); 9,9,9-Trifluoro-8-oxo-nonanoic acid phenylamide (inhibitor); 7-Mercapto-heptanoic acid phenylamide (inhibitor); 6-benzenesulfinylhexanoic acid hydroxamide (inhibitor); N-(2-Mercapto-ethyl)-N'-phenyl-succinamide (inhibitor); 7-Mercapto-heptanoic acid biphenyl-4-ylamide (inhibitor); N-Hydroxy-4-phenylacetylamino-benzamide (inhibitor); 6-(2-Bromo-acetylamino)-hexanoic acid phenylamide (inhibitor); N-Hydroxy-4-(phenylacetylamino-methyl)-benzamide (inhibitor); 7-(Biphenyl-4-yloxy)-1-oxazol-2-yl-heptan-1-one (inhibitor); Octanedioic acid hydroxyamide pyridin-4-ylamide (inhibitor); N-(6-Mercapto-hexyl)-benzamide (inhibitor); 4-Hydroxy-N-(5-hydroxycarbamoyl-pentyl)-benzamide (inhibitor); N-Hydroxy-4-((R)-2-phenyl-butyrylamino)-benzamide (inhibitor); 6-benzenesulfonylhexanoic acid hydroxamide (inhibitor); 9-(Biphenyl-4-yloxy)-1,1,1-trifluoro-nonan-2-one (inhibitor); Thioacetic acid S-(6-phenylcarbamoyl-hexyl) ester (inhibitor); 4-Butyrylamino-N-hydroxy-benzamide (inhibitor); 7-(Naphthalen-2-yloxy)-1-oxazol-2-yl-heptan-1-one (inhibitor); 7-Mercapto-heptanoic acid biphenyl-3-ylamide (inhibitor)
Investigative: 5-(4-hydroxyphenyl)-3H-1,2-dithiole-3-thione (inhibitor); N-Hydroxy-4-(2-phenyl-butyrylamino)-benzamide (inhibitor); 4-Dimethylamino-N-(6-mercapto-hexyl)-benzamide (inhibitor); 7-Mercapto-heptanoic acid pyridin-3-ylamide (inhibitor); 6-Phenoxy-hexane-1-thiol (inhibitor); 4-Benzoylamino-N-hydroxy-benzamide (inhibitor); 4-Chloro-N-(5-hydroxycarbamoyl-pentyl)-benzamide (inhibitor); 8-(Biphenyl-4-yloxy)-1,1,1-trifluoro-octan-2-one (inhibitor); 7-(Biphenyl-3-yloxy)-1-oxazol-2-yl-heptan-1-one (inhibitor); 6-Mercapto-hexanoic acid phenylamide (inhibitor); Cyclostellettamine derivative (inhibitor); N-(5-Hydroxycarbamoyl-pentyl)-4-nitro-benzamide (inhibitor); 5-Mercapto-pentanoic acid phenylamide (inhibitor); Octanedioic acid hydroxyamide pyridin-2-ylamide (inhibitor); N-(2-Mercapto-ethyl)-N'-phenyl-oxalamide (inhibitor); 2-(methylsulfonylthio)ethyl 2-propylpentanoate (inhibitor); (E)-8-Biphenyl-4-yl-1-oxazol-2-yl-oct-7-en-1-one (inhibitor); N-Hydroxy-4-((S)-2-phenyl-butyrylamino)-benzamide (inhibitor); N-Hydroxy-4-(3-phenyl-propionylamino)-benzamide (inhibitor); N-Hydroxy-4-(5-phenyl-pentanoylamino)-benzamide (inhibitor); 8-Oxo-8-phenyl-octanoic acid (inhibitor); N-Hydroxy-4-(4-phenyl-butyrylamino)-benzamide (inhibitor); 6-phenylsulfanylhexanoic acid hydroxamide (inhibitor); ST-2987 (inhibitor); 7-Mercapto-heptanoic acid quinolin-3-ylamide (inhibitor); 5-(4-Chloro-phenyl)-pentanoic acid hydroxyamide (inhibitor); 8-Mercapto-octanoic acid phenylamide (inhibitor); N-(6-Hydroxycarbamoyl-hexyl)-benzamide (inhibitor); 7-(Biphenyl-4-yloxy)-1,1,1-trifluoro-heptan-2-one (inhibitor); 7-Mercapto-heptanoic acid benzothiazol-2-ylamide (inhibitor); N-Hydroxy-4-(pentanoylamino-methyl)-benzamide (inhibitor); PSAMMAPLIN A (inhibitor)
